# TCF3-18467660-MESC-MOUSE

Organism: Mus musculus (genes given as human orthologs)
Source: Harmonizome dataset ChEA Transcription Factor Binding Site Profiles
Set type: transcription factor binding site profile
Association: gene-transcription factor binding site profile associations from low-throughput or high-throughput transcription factor functional studies
Measurement: association by data aggregation

Genes (1254):
AACS, AAMP, ABHD17B, ABHD17C, ABHD5, ABHD8, ABLIM2, ABTB2, ACAP3, ACAT1, ACBD3, ACOT2, ACOT7, ACTN4, ACVR2A, ADAM15, ADAM19, ADAM22, ADAM23, ADAMTS18, ADAMTS8, ADCY3, ADCY5, ADCY8, ADCY9,
ADGRA2, ADGRB1, ADO, ADRA2A, ADRA2C, ADRB1, ADRM1, AEBP1, AFF4, AGAP1, AGK, AGPS, AGTPBP1, AHCTF1, AKAP9, AKT1, ALPL, AMIGO2, AMMECR1, AMOTL2, AMZ2, ANKLE2, ANKRD10, ANKRD12, ANKRD13C,
ANKRD17, ANKRD34B, ANKRD9, ANKS6, AP3S1, ARCN1, ARF1, ARHGAP24, ARHGAP28, ARHGAP8, ARIH2, ARL4A, ASIC2, ASPSCR1, ASXL1, ATAD1, ATF1, ATG4B, ATP10A, ATP13A2, ATP2B1, ATXN1, ATXN2, ATXN2L, ATXN7,
AXIN2, AZI2, B3GALT6, B3GAT1, B3GNT9, B4GALNT1, B4GALNT3, B4GALT1, B4GALT5, B4GALT6, BACH2, BAG1, BAIAP2L1, BAK1, BARD1, BARHL2, BASP1, BCAN, BCL2L11, BCL7A, BCLAF3, BCOR, BFSP1, BHLHE22, BMP2,
BMP2K, BMP7, BMP8A, BMPER, BNIP2, BNIP3L, BOD1, BOLA3, BRD1, BRD4, BRSK1, BRSK2, BRWD1, BTBD3, BTBD9, BTF3L4, C11orf87, C12orf43, C14orf119, C14orf39, C1GALT1, C1orf21, C1QL2, C22orf15, C6orf62,
C9orf152, C9orf50, CABP7, CACNA1H, CACNA2D1, CACNB2, CACNG2, CADM1, CADPS, CADPS2, CAMK2B, CAMK2G, CAPN2, CAPN7, CASD1, CASK, CASP3, CASQ2, CBL, CBLN1, CBX3, CBX7, CCDC106, CCDC137, CCDC177,
CCDC3, CCDC71L, CCNE2, CCNL1, CCNL2, CCT7, CD2AP, CD47, CDC14B, CDC42, CDC42BPB, CDC42EP4, CDC42SE1, CDC50B, CDCA4, CDH15, CDH4, CDK11B, CDK16, CDK2AP1, CDK5R1, CDK5RAP2, CDKN2A, CDX1, CEBPA,
CEBPB, CERS6, CH25H, CHCHD7, CHD1L, CHML, CHRNA7, CIDEA, CITED1, CITED4, CLCF1, CLDN3, CLEC11A, CLK4, CLMB, CLOCK, CLPTM1L, CNIH1, CNKSR3, CNNM1, CNNM3, CNOT11, COBLL1, COL23A1, COL2A1,
COLGALT2, COMMD3, COMP, COPB1, CORO1C, CPA2, CPD, CPEB2, CPNE2, CPNE5, CPSF4L, CPSF7, CREB1, CREB3L1, CRELD2, CRTAP, CRY1, CSE1L, CSF1, CSK, CSNK1G3, CST3, CSTF2, CTBP2, CTDP1,
CTNNB1, CTTNBP2, CTXN1, CUL1, CUX2, CXXC5, CYP2S1, CYP4F22, CYTH1, DACT1, DAG1, DBNDD2, DCAF12, DCLK2, DDAH1, DDHD1, DDX21, DDX3X, DDX51, DEDD, DEK, DENND2C, DHRS4, DHX32, DIABLO,
DISC1, DLGAP3, DLK1, DLL1, DLL4, DMRT1, DMRTA2, DMTF1, DMTN, DNAAF2, DNAAF3, DNAJA2, DNAJC25, DNAJC27, DNAJC5, DNM1, DNMT3B, DOCK8, DOK2, DONSON, DPF3, DPM1, DPPA5, DRD4, DRG1,
DSE, DTNB, DUSP10, DUSP2, DUSP8, E2F1, E2F6, EBF3, EED, EEIG1, EFNA5, EHMT1, EID2, EIF1AX, EIF2AK3, EIF3B, EIF4ENIF1, EIF5, EIF5A2, ELAVL2, ELK4, ELOVL5, ELOVL7, EMC8, EML4,
ENDOD1, EOGT, EOMES, EPB41L1, EPC1, EPHB4, EPHX2, EPM2A, EPOP, EPS15, ERBIN, ERCC5, ERO1A, ESPN, ESS2, ESX1, ETS1, EVL, EVX1, EXOC8, EXOSC2, EXOSC8, EXT1, EXT2, EYA3,
FAAH, FAM110B, FAM114A2, FAM133B, FAM174A, FAM241B, FANCM, FASN, FBLIM1, FBRSL1, FBXL14, FBXL3, FBXL5, FBXL7, FBXO21, FBXW4, FCHO2, FCHSD2, FDX1, FEM1B, FEM1C, FFAR4, FGF13, FGF18, FGF4,
FGF5, FGF9, FGFR2, FGFRL1, FHIP2A, FHOD3, FICD, FKBP1A, FKBP1B, FKRP, FLT3, FMNL1, FMR1, FNDC3A, FNDC4, FNIP1, FOXA1, FOXC1, FOXD1, FOXE1, FOXE3, FOXF2, FOXG1, FOXL2, FOXN2,
FOXO3, FOXO6, FOXQ1, FRMD4B, FRMD5, FSCN1, FST, FUBP1, FUT8, FXR1, FYRD1, FZD1, FZD5, FZD8, GABRB3, GAD1, GALNT1, GALNT10, GALNT11, GALNT4, GALR3, GAS1, GATA2, GBA2, GBX2,
GCLM, GDF3, GEMIN7, GFER, GID4, GIGYF2, GIT2, GJA1, GJB2, GJC1, GLUD1, GMFB, GNAQ, GNAZ, GNB1, GNG10, GNG12, GOLGA7B, GOLIM4, GOLPH3, GORASP2, GPAM, GPBP1, GPC3, GPC4,
GPC5, GPR150, GPR176, GPR26, GPSM1, GPX3, GRIA4, GRIN2D, GRSF1, GSC, GSK3B, GTF2F2, HACE1, HAS3, HBEGF, HCK, HCRTR1, HDGFL3, HEATR5A, HECA, HENMT1, HERPUD2, HES6, HEXB, HEY1,
HGFAC, HIF1A, HIGD1A, HIVEP2, HLF, HMGB3, HMGXB4, HNRNPAB, HNRNPD, HNRNPL, HOMER1, HOMER2, HOXA13, HOXB13, HOXD13, HOXD9, HRK, HS3ST6, HS6ST2, HSD17B11, HSP90AA1, HSPD1, HTATIP2, HTR7, HTRA1,
HTRA3, ICA1, ID1, IFNGR2, IFT140, IGDCC3, IGF2BP2, IGFBP3, IGFN1, IGSF11, IGSF21, IHH, IL17RA, IL6R, IL6ST, INA, INHBB, INSL5, INSM1, IRF2BPL, IRX1, IRX2, ITGA6, ITGB1, ITGB5,
ITPK1, ITPR2, ITSN2, JARID2, JOSD1, JPH1, KCNA3, KCNA7, KCNB1, KCNC1, KCNC4, KCNH1, KCNH2, KCNMB2, KCNN2, KCNQ2, KCNS1, KCTD10, KCTD12, KCTD6, KDELR2, KDM1A, KHDRBS1, KIF13A, KIF2A,
KIFC3, KIT, KITLG, KLF11, KLF16, KLF2, KLF3, KLF5, KLHDC8A, KLHL13, KLHL9, KLKB1, KLRG2, KNDC1, KRAS, KRCC1, KSR1, LACC1, LAD1, LAMC1, LANCL3, LAP3, LARGE1, LATS2, LBR,
LBX1, LDLRAD3, LEF1, LEFTY2, LEMD2, LENG8, LHFPL2, LHFPL5, LIMCH1, LIME1, LIMS1, LLGL1, LMNB1, LMO4, LMX1A, LMX1B, LNPEP, LNPK, LOC646862, LOX, LPCAT4, LPGAT1, LRIG1, LRP11, LRP1B,
LRPAP1, LRRC14, LRRC41, LRRC42, LRRC47, LRRC58, LRRC75B, LRRC8C, LRRN2, LUC7L2, LURAP1L, LYPLA1, MACIR, MACROH2A1, MAD1L1, MAFA, MAN1A2, MAN1C1, MAN2A1, MAP10, MAP1B, MAP1LC3A, MAP1S, MAP2K1, MAP2K4,
MAP3K14, MAP3K2, MAP3K5, MAP3K6, MAP4K4, MAP4K5, MAP6, MAPK14, MAPK6, MAPK8, MAPK9, MARCKS, MARK1, MARVELD1, MB21D2, MBOAT1, MCL1, ME2, MEAF6, MECR, MED13L, MED17, MED25, MEF2A, MEGF9,
MESP1, METTL9, MEX3C, MEX3D, MFN2, MFSD12, MGAT4B, MIA2, MIB1, MID2, MIMS2, MINDY3, MINK1, MKRN1, MLLT6, MOGS, MORF4L1, MPDZ, MPP3, MRI1, MRPL9, MRS2, MSH2, MTCP1, MTDH,
MTMR12, MTMR3, MXD1, MXD4, MXI1, MYCN, MYO1D, MYO5A, MYOD1, MYRIP, N4BP2, NAA60, NACC2, NAE1, NAGLU, NAIF1, NANOS1, NAP1L4, NBL1, NCAPG2, NCBP1, NCK1, NCKAP1, NCOA5, NCOA7,
NDNF, NDUFA13, NECTIN1, NEK7, NELL2, NEO1, NETO1, NEURL1, NEURL1B, NFATC2, NFATC3, NFIB, NHERF2, NIN, NIPSNAP2, NKAIN3, NKAIN4, NKD1, NKX2-1, NKX2-4, NKX6-1, NKX6-2, NOCT, NODAL, NOTCH2,
NOTCH4, NPAS2, NPR3, NPTXR, NR2F2, NRBP1, NRF1, NRIP1, NRP2, NRXN2, NTSR2, NUAK1, NUB1, NUDT4, NUP50, OAS2, OGT, OLFM1, OLIG2, ONECUT1, ONECUT2, ONECUT3, OPRD1, OSTM1, OXCT1,
OXLD1, P2RX4, P3H2, P4HA2, P4HTM, PANK1, PARD3, PARD6B, PARP12, PATZ1, PAWR, PAX6, PBX3, PCBD2, PCCB, PCDH7, PCM1, PCNX1, PCOLCE2, PDCD4, PDCD7, PDE3B, PDE4A, PDE5A, PDE8A,
PDGFA, PDGFC, PDIK1L, PDK1, PDP1, PDPN, PDRG1, PDSS1, PDZRN3, PEAK1, PEF1, PEG10, PELI2, PER2, PEX6, PGCKA1, PGGHG, PGLS, PGP, PHC1, PHF13, PHF6, PHLDA2, PHLDA3, PHLDB1,
PHTF2, PITPNA, PKD1, PKD2, PKIA, PKN1, PKN2, PKNOX2, PKP4, PLAU, PLBD2, PLCG1, PLCG2, PLCL2, PLD5, PLEKHA1, PLEKHB1, PLEKHH2, PLEKHJ1, PLEKHO1, PLK5, PLPP6, PLXNA1, PM20D2, PNRC1,
POFUT4, POLG, POLR3E, POM121, POP5, POU2F3, POU3F2, POU4F1, POU5F1, PPA1, PPA2, PPFIA3, PPM1A, PPM1G, PPM1L, PPP1R3F, PPP1R9A, PPP2R5E, PPP3CB, PPP3CC, PRDM4, PRDM6, PRKAA1, PRKAB2, PRKACA,
PRKCB, PRKCI, PRKG1, PRMT8, PRSS12, PTBP1, PTBP2, PTGES3, PTGFRN, PTH2, PTMA, PTP4A1, PTPDC1, PTPN11, PTPRA, PUF60, PUM1, PUM2, PURA, PWWP2B, QKI, RAB23, RAB38, RAB3IP, RAB43,
RAB6A, RAB7A, RABGEF1, RAC3, RAD52, RAD54L2, RALBP1, RALGDS, RALGPS2, RALY, RAN, RANBP1, RANBP2, RANBP9, RAP1GDS1, RASIP1, RASSF5, RBBP7, RBM14, RCE1, RCN1, RDX, REEP1, REEP3, RERG,
RET, REV1, RFXAP, RGS10, RGS17, RGS7BP, RGS9BP, RHEB, RHOBTB3, RHOF, RHOG, RHOU, RIF1, RIGI, RIMS2, RIOX1, RIPK1, RMI2, RMND5A, RNF126, RNF138, RNF144A, RNF145, RNF170, RNF214,
RNF38, RPAP3, RPIA, RPL21, RPL26, RPL28, RPS8, RRM2B, RSPO1, RSPO4, RUMY1, RYBP, S1PR2, SAC3D1, SALL3, SARM1, SASH1, SATB2, SAV1, SBK1, SCAF11, SCCPDH, SCMH1, SCRIB, SCRT1,
SCX, SEC24B, SEC63, SEH1L, SEL1L3, SELENOO, SELENOS, SELENOV, SEMA6A, SEMA7A, SENP6, SEPHS1, SERBP1, SERTAD4, SESTD1, SETD5, SETD7, SF1, SFPQ, SFRP1, SFT2D2, SGPP1, SH2B1, SH2B3, SH3RF1,
SHE, SHISA3, SIK2, SIN3A, SINHCAF, SIRPA, SIRT1, SIX1, SKI, SKIL, SLC12A2, SLC17A9, SLC1A4, SLC22A23, SLC23A2, SLC24A4, SLC25A10, SLC25A13, SLC25A28, SLC25A36, SLC25A46, SLC25A51, SLC29A4, SLC2A13, SLC30A1,
SLC30A4, SLC30A9, SLC31A2, SLC35A3, SLC35B4, SLC35D3, SLC35E2B, SLC35H1, SLC38A2, SLC39A10, SLC41A2, SLC5A11, SLC5A6, SLC6A6, SLC6A7, SLC7A3, SLC9A2, SLCO2A1, SLITRK5, SLK, SLMAP, SLTM, SLX9, SMAD1, SMAD2,
SMAD5, SMAD7, SMARCA2, SMC3, SMC6, SMIM5, SMS, SMTNL2, SNAPC2, SNRNP70, SNTA1, SNTB1, SNTB2, SNX13, SNX18, SNX24, SOCS2, SORCS3, SOWAHA, SOWAHB, SOX11, SOX12, SOX21, SOX30, SOX4,
SP8, SP9, SPAG9, SPATS2, SPATS2L, SPRED1, SPRY1, SPRY2, SRD5A3, SREBF2, SRF, SRPK1, SRRM1, SRSF10, SRSF5, SRSF6, SRSF7, SSBP3, SSR1, ST3GAL2, ST6GALNAC2, STAC, STIMATE, STK35, STK38L,
STMN1, STMN2, STRAP, SULF2, SUMO3, SUSD6, SYF2, SYPL2, SYT14, SYT2, TAF5, TANC1, TANK, TAPT1, TARS3, TBC1D10A, TBC1D13, TBC1D9, TBL1XR1, TBX1, TBX3, TCEA3, TCERG1L, TCF15, TCF3,
TDRD3, TENT2, TESC, TEX264, TFE3, TGFBR1, TGM3, TGOLN2, THBS2, TIMD4, TIMP2, TLCD4, TLE1, TLNRD1, TM2D3, TM9SF1, TMBIM1, TMED2, TMEM121B, TMEM123, TMEM132D, TMEM158, TMEM168, TMEM201, TMEM203,
TMEM229A, TMEM42, TMEM64, TMEM65, TMEM9B, TNPO1, TNS2, TOLLIP, TOMM40L, TOP2B, TOPORS, TP53, TP53BP1, TRH, TRIB2, TRIM24, TRIM28, TRIM36, TRIM39, TRIM44, TRIM8, TRMT2A, TSPAN14, TSPAN2, TSPAN9,
TTC34, TTK, TUBA4A, TUSC1, TWF1, TXNDC5, TXNRD3, TYRO3, UBA52, UBALD2, UBAP2L, UBASH3B, UBC, UBE2D1, UBE2E3, UBE2F, UBE2I, UBE2J1, UBE2K, UBE2N, UBE2O, UBE2Q2, UBE2V2, UBE3A, UBE3C,
UBFD1, UBQLN1, UBXN2A, UCK2, UHRF2, UIMC1, ULK2, UNC5B, UNC5C, UNCX, UPF1, UROS, USP10, USP13, USP15, USP25, USP28, USP3, UTF1, UTP14C, UTP18, VAMP3, VANGL1, VAT1, VAV2,
VAV3, VEGFB, VMAC, VPS13A, VPS26C, VPS37A, VPS54, VRTN, VWA2, WAC, WASL, WDFY3, WDR1, WDR11, WDR47, WEE1, WHAMM, WHRN, WIPI2, WNT1, WNT4, WNT6, WRAP73, WRNIP1, WSB2,
WTIP, WWC2, XBP1, XKR4, XPO6, XRN2, YAF2, YARS2, YBX2, YEATS2, YLPM1, YPEL5, YRDC, YTHDF1, YTHDF2, YWHAG, YWHAZ, YY1, ZBTB1, ZBTB14, ZBTB17, ZBTB18, ZBTB37, ZBTB49, ZC3H14,
ZCCHC14, ZCRB1, ZDHHC2, ZDHHC20, ZFAND5, ZFP36L1, ZFP36L2, ZFX, ZHX3, ZMYND19, ZNF208, ZNF212, ZNF22, ZNF276, ZNF326, ZNF346, ZNF384, ZNF398, ZNF428, ZNF451, ZNF524, ZNF579, ZNF593, ZNF622, ZNF710,
ZNF821, ZNRF2, ZSWIM5, ZXDC

Study: PMID:18467660
